Phenotype: chromosome/plasmid maintenance: decreased (part 5 of 7)
Species: Saccharomyces cerevisiae S288C
Database: Saccharomyces Genome Database phenotype annotations
Description: The stable maintenance of chromosomes or plasmids.
Child terms with annotated genes: chromosome/plasmid maintenance: decreased (doxycycline) (110); chromosome/plasmid maintenance: decreased (methyl methanesulfonate) (28); chromosome/plasmid maintenance: decreased (nocodazole) (3); chromosome/plasmid maintenance: decreased (benomyl) (3); chromosome/plasmid maintenance: decreased (radicicol) (1)

Genes whose perturbation gives this phenotype, continued:
- ENV9: overexpression, systematic mutation set, a-like faker (ALF) assay, dosage chromosome instability (dCIN) involving chromosome loss, rearrangement and/or gene conversion PMID:27551064; overexpression, systematic mutation set, chromosome transmission fidelity (CTF) assay, dosage chromosome instability (dCIN) involving chromosome loss PMID:27551064
- RPB7: overexpression, systematic mutation set, a-like faker (ALF) assay, dosage chromosome instability (dCIN) involving chromosome loss, rearrangement and/or gene conversion PMID:27551064; overexpression, systematic mutation set, chromosome transmission fidelity (CTF) assay, dosage chromosome instability (dCIN) involving chromosome loss PMID:27551064
- FOB1: null, heterozygous diploid, >2-fold increase in the rate of chromosome loss, indicative of chromosome instability (CIN) PMID:18245329; overexpression, systematic mutation set, a-like faker (ALF) assay, dosage chromosome instability (dCIN) involving chromosome loss, rearrangement and/or gene conversion PMID:27551064; null, classical genetics, reduction in rDNA copy number during long-term evolution experiments, with increased accumulation of PMID:38384843
- MST1: null, heterozygous diploid, systematic mutation set, >1.5 fold increase in mini-chromosome loss relative to wt, using a single-cell quantitative chromoso PMID:25823586
- SYH1: overexpression, systematic mutation set, a-like faker (ALF) assay, dosage chromosome instability (dCIN) involving chromosome loss, rearrangement and/or gene conversion PMID:27551064
- DPA10 (Dpa10p): null, heterozygous diploid, >2-fold increase in the rate of chromosome loss, indicative of chromosome instability (CIN) PMID:18245329
- YIG1: null, heterozygous diploid, systematic mutation set, diploid bimater (BiM) assay, haploinsufficiency results in chromosome instability (CIN); scored >= 2 standard deviations above th PMID:23825022
- TFG1: overexpression, systematic mutation set, a-like faker (ALF) assay, dosage chromosome instability (dCIN) involving chromosome loss, rearrangement and/or gene conversion PMID:27551064
- CSM3: null, classical genetics, 120-fold increase in chromosome instability (CIN) relative to wt using a single-cell quantitative ch PMID:36350688
- TDA1: overexpression, systematic mutation set, a-like faker (ALF) assay, dosage chromosome instability (dCIN) involving chromosome loss, rearrangement and/or gene conversion PMID:27551064; overexpression, systematic mutation set, chromosome transmission fidelity (CTF) assay, dosage chromosome instability (dCIN) involving chromosome loss PMID:27551064
- SUI2: null, heterozygous diploid, systematic mutation set, diploid bimater (BiM) assay, haploinsufficiency results in chromosome instability (CIN); scored >= 2 standard deviations above th PMID:23825022
- ARC40: overexpression, systematic mutation set, chromosome transmission fidelity (CTF) assay, dosage chromosome instability (dCIN) involving chromosome loss PMID:27551064
- YEN1: overexpression, systematic mutation set, a-like faker (ALF) assay, dosage chromosome instability (dCIN) involving chromosome loss, rearrangement and/or gene conversion PMID:27551064
- XRS2: null, classical genetics, 542-fold increase in the rate of gross chromosomal rearrangement (GCR), indicative of genome instabi PMID:11429610; overexpression, systematic mutation set, a-like faker (ALF) assay, dosage chromosome instability (dCIN) involving chromosome loss, rearrangement and/or gene conversion PMID:27551064; overexpression, systematic mutation set, chromosome transmission fidelity (CTF) assay, dosage chromosome instability (dCIN) involving chromosome loss PMID:27551064
- HEM4: null, heterozygous diploid, systematic mutation set, diploid bimater (BiM) assay, haploinsufficiency results in chromosome instability (CIN); scored >= 2 standard deviations above th PMID:23825022
- CHA1 (L-serine/L-threonine ammonia-lyase CHA1): null, heterozygous diploid, systematic mutation set, >1.5 fold increase in mini-chromosome loss relative to wt, using a single-cell quantitative chromoso PMID:25823586
- LYS14: overexpression, systematic mutation set, a-like faker (ALF) assay, dosage chromosome instability (dCIN) involving chromosome loss, rearrangement and/or gene conversion PMID:27551064; overexpression, systematic mutation set, chromosome transmission fidelity (CTF) assay, dosage chromosome instability (dCIN) involving chromosome loss PMID:27551064
- SNT2: null, heterozygous diploid, systematic mutation set, diploid bimater (BiM) assay, haploinsufficiency results in chromosome instability (CIN); scored >= 2 standard deviations above th PMID:23825022; null, heterozygous diploid, systematic mutation set, >1.5 fold increase in mini-chromosome loss relative to wt, using a single-cell quantitative chromoso PMID:25823586
- RPL9A: overexpression, systematic mutation set, a-like faker (ALF) assay, dosage chromosome instability (dCIN) involving chromosome loss, rearrangement and/or gene conversion PMID:27551064; overexpression, systematic mutation set, chromosome transmission fidelity (CTF) assay, dosage chromosome instability (dCIN) involving chromosome loss PMID:27551064
- BNR1: null, classical genetics, in budding cells, decreased plasmid retention in the mother cell PMID:18660802
- ESP1: overexpression, classical genetics, increase in mini-chromosome loss relative to wt, using a single-cell quantitative chromosome transmi PMID:25823586
- ALG8: null, heterozygous diploid, systematic mutation set, diploid bimater (BiM) assay, haploinsufficiency results in chromosome instability (CIN); scored >= 2 standard deviations above th PMID:23825022
- MCM1: conditional, classical genetics, elevated temperature (35°C), decreased mitotic stabilities of minichromosomes PMID:6323245; reduction of function, classical genetics, decreased mitotic stabilities of minichromosomes PMID:6323245; reduction of function, heterozygous diploid, decreased mitotic stabilities of minichromosomes PMID:6323245; 2 more
- RCY1: null, heterozygous diploid, systematic mutation set, >1.5 fold increase in mini-chromosome loss relative to wt, using a single-cell quantitative chromoso PMID:25823586
- KRE9: overexpression, heterozygous diploid, systematic mutation set, mean frequency of loss of heterozygosity (LOH) at the CAN1 locus increased at least 2-fold; frequent PMID:30244280
- IPL1: null, heterozygous diploid, systematic mutation set, diploid bimater (BiM) assay, haploinsufficiency results in chromosome instability (CIN); scored >= 2 standard deviations above th PMID:23825022
- AVT5: null, heterozygous diploid, systematic mutation set, diploid bimater (BiM) assay, haploinsufficiency results in chromosome instability (CIN); scored >= 2 standard deviations above th PMID:23825022; null, heterozygous diploid, systematic mutation set, >1.5 fold increase in mini-chromosome loss relative to wt, using a single-cell quantitative chromoso PMID:25823586
- MOB2 (Mob2p): null, heterozygous diploid, systematic mutation set, diploid bimater (BiM) assay, haploinsufficiency results in chromosome instability (CIN); scored >= 2 standard deviations above th PMID:23825022; overexpression, heterozygous diploid, systematic mutation set, mean frequency of loss of heterozygosity (LOH) at the CAN1 locus increased at least 2-fold; frequent PMID:30244280
- RPS7B: null, heterozygous diploid, systematic mutation set, >1.5 fold increase in mini-chromosome loss relative to wt, using a single-cell quantitative chromoso PMID:25823586
- FMP45: null, heterozygous diploid, systematic mutation set, diploid bimater (BiM) assay, haploinsufficiency results in chromosome instability (CIN); scored >= 2 standard deviations above th PMID:23825022; null, heterozygous diploid, systematic mutation set, >1.5 fold increase in mini-chromosome loss relative to wt, using a single-cell quantitative chromoso PMID:25823586
- TAF3: overexpression, systematic mutation set, a-like faker (ALF) assay, dosage chromosome instability (dCIN) involving chromosome loss, rearrangement and/or gene conversion PMID:27551064; overexpression, systematic mutation set, chromosome transmission fidelity (CTF) assay, dosage chromosome instability (dCIN) involving chromosome loss PMID:27551064
- MIH1: overexpression, classical genetics, >1.5 fold increase in mini-chromosome loss relative to wt, using a single-cell quantitative chromoso PMID:25823586
- ORC3: conditional, large-scale survey, permissive temperature (23°C), elevated rates of gross chromosomal rearrangements observed using a YAC assay PMID:12865298
- MPC1: null, heterozygous diploid, systematic mutation set, diploid bimater (BiM) assay, haploinsufficiency results in chromosome instability (CIN); scored >= 2 standard deviations above th PMID:23825022
- TEL2: null, heterozygous diploid, increased rate of loss of chromosome III per cell division PMID:8649421
- TIM18: null, heterozygous diploid, systematic mutation set, >1.5 fold increase in mini-chromosome loss relative to wt, using a single-cell quantitative chromoso PMID:25823586
- NDT80: overexpression, systematic mutation set, a-like faker (ALF) assay, dosage chromosome instability (dCIN) involving chromosome loss, rearrangement and/or gene conversion PMID:27551064; overexpression, systematic mutation set, chromosome transmission fidelity (CTF) assay, dosage chromosome instability (dCIN) involving chromosome loss PMID:27551064
- YCL021W-A: null, heterozygous diploid, systematic mutation set, diploid bimater (BiM) assay, haploinsufficiency results in chromosome instability (CIN); scored >= 2 standard deviations above th PMID:23825022
- UGP1: overexpression, heterozygous diploid, systematic mutation set, mean frequency of loss of heterozygosity (LOH) at the CAN1 locus increased at least 2-fold; frequent PMID:30244280
- DMO1: overexpression, systematic mutation set, a-like faker (ALF) assay, dosage chromosome instability (dCIN) involving chromosome loss, rearrangement and/or gene conversion PMID:27551064
- SML1: null, heterozygous diploid, systematic mutation set, >1.5 fold increase in mini-chromosome loss relative to wt, using a single-cell quantitative chromoso PMID:25823586
- ROY1: overexpression, systematic mutation set, chromosome transmission fidelity (CTF) assay, dosage chromosome instability (dCIN) involving chromosome loss PMID:27551064
- ASE1: overexpression, systematic mutation set, a-like faker (ALF) assay, dosage chromosome instability (dCIN) involving chromosome loss, rearrangement and/or gene conversion PMID:27551064; overexpression, systematic mutation set, chromosome transmission fidelity (CTF) assay, dosage chromosome instability (dCIN) involving chromosome loss PMID:27551064
- CDC12: null, classical genetics, in budding cells, decreased plasmid retention in the mother cell PMID:18660802
- SEC23: null, heterozygous diploid, systematic mutation set, diploid bimater (BiM) assay, haploinsufficiency results in chromosome instability (CIN); scored >= 2 standard deviations above th PMID:23825022
- FPK1: null, heterozygous diploid, systematic mutation set, diploid bimater (BiM) assay, haploinsufficiency results in chromosome instability (CIN); scored >= 2 standard deviations above th PMID:23825022
- ATP15: null, heterozygous diploid, systematic mutation set, diploid bimater (BiM) assay, haploinsufficiency results in chromosome instability (CIN); scored >= 2 standard deviations above th PMID:23825022
- ACK1: null, heterozygous diploid, >2-fold increase in the rate of chromosome loss, indicative of chromosome instability (CIN) PMID:18245329
- NOP58: null, heterozygous diploid, systematic mutation set, diploid bimater (BiM) assay, haploinsufficiency results in chromosome instability (CIN); scored >= 2 standard deviations above th PMID:23825022
- TUB4: null, heterozygous diploid, haploinsufficiency results in an increased frequency of chromosome loss, indicative of chromosome in PMID:23825022; null, heterozygous diploid, systematic mutation set, diploid bimater (BiM) assay, haploinsufficiency results in chromosome instability (CIN); scored >= 2 standard deviations above th PMID:23825022
- CDC21: null, heterozygous diploid, systematic mutation set, diploid bimater (BiM) assay, haploinsufficiency results in chromosome instability (CIN); scored >= 2 standard deviations above th PMID:23825022
- RLF2: overexpression, systematic mutation set, a-like faker (ALF) assay, dosage chromosome instability (dCIN) involving chromosome loss, rearrangement and/or gene conversion PMID:27551064; overexpression, systematic mutation set, chromosome transmission fidelity (CTF) assay, dosage chromosome instability (dCIN) involving chromosome loss PMID:27551064
- SKG3: overexpression, classical genetics, >1.5 fold increase in mini-chromosome loss relative to wt, using a single-cell quantitative chromoso PMID:25823586
- RCM1: null, heterozygous diploid, systematic mutation set, diploid bimater (BiM) assay, haploinsufficiency results in chromosome instability (CIN); scored >= 2 standard deviations above th PMID:23825022; null, heterozygous diploid, systematic mutation set, >1.5 fold increase in mini-chromosome loss relative to wt, using a single-cell quantitative chromoso PMID:25823586
- CDC28: conditional, classical genetics, semi-permissive temperature (30°C), plasmid loss rate increases from 1.5% per cell division to 5.9%; partially rescued by adding additio PMID:8816438; null, heterozygous diploid, systematic mutation set, diploid bimater (BiM) assay, haploinsufficiency results in chromosome instability (CIN); scored >= 2 standard deviations above th PMID:23825022
- NTG2: overexpression, systematic mutation set, a-like faker (ALF) assay, dosage chromosome instability (dCIN) involving chromosome loss, rearrangement and/or gene conversion PMID:27551064; overexpression, systematic mutation set, chromosome transmission fidelity (CTF) assay, dosage chromosome instability (dCIN) involving chromosome loss PMID:27551064
- AXL2: null, heterozygous diploid, systematic mutation set, diploid bimater (BiM) assay, haploinsufficiency results in chromosome instability (CIN); scored >= 2 standard deviations above th PMID:23825022
- KSS1 (mitogen-activated serine/threonine-protein kinase KSS1): null, heterozygous diploid, systematic mutation set, diploid bimater (BiM) assay, haploinsufficiency results in chromosome instability (CIN); scored >= 2 standard deviations above th PMID:23825022; null, heterozygous diploid, systematic mutation set, >1.5 fold increase in mini-chromosome loss relative to wt, using a single-cell quantitative chromoso PMID:25823586
- PHR1: null, heterozygous diploid, systematic mutation set, diploid bimater (BiM) assay, haploinsufficiency results in chromosome instability (CIN); scored >= 2 standard deviations above th PMID:23825022
- AIM3 (Aim3p): null, heterozygous diploid, systematic mutation set, diploid bimater (BiM) assay, haploinsufficiency results in chromosome instability (CIN); scored >= 2 standard deviations above th PMID:23825022; null, heterozygous diploid, systematic mutation set, >1.5 fold increase in mini-chromosome loss relative to wt, using a single-cell quantitative chromoso PMID:25823586
- NUP170: overexpression, systematic mutation set, a-like faker (ALF) assay, dosage chromosome instability (dCIN) involving chromosome loss, rearrangement and/or gene conversion PMID:27551064; overexpression, systematic mutation set, chromosome transmission fidelity (CTF) assay, dosage chromosome instability (dCIN) involving chromosome loss PMID:27551064
- CLB5: overexpression, systematic mutation set, a-like faker (ALF) assay, dosage chromosome instability (dCIN) involving chromosome loss, rearrangement and/or gene conversion PMID:27551064; overexpression, systematic mutation set, chromosome transmission fidelity (CTF) assay, dosage chromosome instability (dCIN) involving chromosome loss PMID:27551064
- CDC14: conditional, classical genetics, semi-permissive temperature (28°C), elevated frequency of artificial circular minichromosome loss PMID:3064490; null, heterozygous diploid, systematic mutation set, diploid bimater (BiM) assay, haploinsufficiency results in chromosome instability (CIN); scored >= 2 standard deviations above th PMID:23825022
- AIM44: overexpression, heterozygous diploid, systematic mutation set, mean frequency of loss of heterozygosity (LOH) at the CAN1 locus increased at least 2-fold; frequent PMID:30244280
- MRP21: null, heterozygous diploid, systematic mutation set, diploid bimater (BiM) assay, haploinsufficiency results in chromosome instability (CIN); scored >= 2 standard deviations above th PMID:23825022; null, heterozygous diploid, systematic mutation set, >1.5 fold increase in mini-chromosome loss relative to wt, using a single-cell quantitative chromoso PMID:25823586
- YLR278C: null, heterozygous diploid, systematic mutation set, diploid bimater (BiM) assay, haploinsufficiency results in chromosome instability (CIN); scored >= 2 standard deviations above th PMID:23825022; null, heterozygous diploid, systematic mutation set, >1.5 fold increase in mini-chromosome loss relative to wt, using a single-cell quantitative chromoso PMID:25823586
- ECM9: null, heterozygous diploid, systematic mutation set, diploid bimater (BiM) assay, haploinsufficiency results in chromosome instability (CIN); scored >= 2 standard deviations above th PMID:23825022
- TOA2: null, heterozygous diploid, systematic mutation set, diploid bimater (BiM) assay, haploinsufficiency results in chromosome instability (CIN); scored >= 2 standard deviations above th PMID:23825022
- TDA9: overexpression, systematic mutation set, a-like faker (ALF) assay, dosage chromosome instability (dCIN) involving chromosome loss, rearrangement and/or gene conversion PMID:27551064; overexpression, systematic mutation set, chromosome transmission fidelity (CTF) assay, dosage chromosome instability (dCIN) involving chromosome loss PMID:27551064
- TMH18 (Tmh18p): null, heterozygous diploid, systematic mutation set, diploid bimater (BiM) assay, haploinsufficiency results in chromosome instability (CIN); scored >= 2 standard deviations above th PMID:23825022; null, heterozygous diploid, systematic mutation set, >1.5 fold increase in mini-chromosome loss relative to wt, using a single-cell quantitative chromoso PMID:25823586
- GUP1: null, heterozygous diploid, systematic mutation set, diploid bimater (BiM) assay, haploinsufficiency results in chromosome instability (CIN); scored >= 2 standard deviations above th PMID:23825022
- PAM17: overexpression, systematic mutation set, a-like faker (ALF) assay, dosage chromosome instability (dCIN) involving chromosome loss, rearrangement and/or gene conversion PMID:27551064
- BNI4: overexpression, systematic mutation set, chromosome transmission fidelity (CTF) assay, dosage chromosome instability (dCIN) involving chromosome loss PMID:27551064
- DID4: null, heterozygous diploid, systematic mutation set, diploid bimater (BiM) assay, haploinsufficiency results in chromosome instability (CIN); scored >= 2 standard deviations above th PMID:23825022
- SIR3: null, heterozygous diploid, systematic mutation set, diploid bimater (BiM) assay, haploinsufficiency results in chromosome instability (CIN); scored >= 2 standard deviations above th PMID:23825022
- MFG1 (Mfg1p): overexpression, systematic mutation set, a-like faker (ALF) assay, dosage chromosome instability (dCIN) involving chromosome loss, rearrangement and/or gene conversion PMID:27551064
- RKR1: null, heterozygous diploid, systematic mutation set, >1.5 fold increase in mini-chromosome loss relative to wt, using a single-cell quantitative chromoso PMID:25823586
- MPH1: overexpression, systematic mutation set, a-like faker (ALF) assay, dosage chromosome instability (dCIN) involving chromosome loss, rearrangement and/or gene conversion PMID:27551064; null, classical genetics, 3-fold increase in chromosome instability (CIN) relative to wt using a single-cell quantitative chro PMID:36350688
- ABM1 (Abm1p): overexpression, systematic mutation set, a-like faker (ALF) assay, dosage chromosome instability (dCIN) involving chromosome loss, rearrangement and/or gene conversion PMID:27551064
- SHE9: overexpression, systematic mutation set, a-like faker (ALF) assay, dosage chromosome instability (dCIN) involving chromosome loss, rearrangement and/or gene conversion PMID:27551064
- YGL235W: null, heterozygous diploid, systematic mutation set, >1.5 fold increase in mini-chromosome loss relative to wt, using a single-cell quantitative chromoso PMID:25823586
- RPL42A: null, heterozygous diploid, systematic mutation set, diploid bimater (BiM) assay, haploinsufficiency results in chromosome instability (CIN); scored >= 2 standard deviations above th PMID:23825022; null, heterozygous diploid, systematic mutation set, >1.5 fold increase in mini-chromosome loss relative to wt, using a single-cell quantitative chromoso PMID:25823586
- CEG1: null, heterozygous diploid, systematic mutation set, diploid bimater (BiM) assay, haploinsufficiency results in chromosome instability (CIN); scored >= 2 standard deviations above th PMID:23825022
- UBA4: null, heterozygous diploid, systematic mutation set, diploid bimater (BiM) assay, haploinsufficiency results in chromosome instability (CIN); scored >= 2 standard deviations above th PMID:23825022
- YIL055C: overexpression, systematic mutation set, chromosome transmission fidelity (CTF) assay, dosage chromosome instability (dCIN) involving chromosome loss PMID:27551064
- FCP1: null, heterozygous diploid, systematic mutation set, diploid bimater (BiM) assay, haploinsufficiency results in chromosome instability (CIN); scored >= 2 standard deviations above th PMID:23825022
- CUL3: null, heterozygous diploid, systematic mutation set, >1.5 fold increase in mini-chromosome loss relative to wt, using a single-cell quantitative chromoso PMID:25823586
- MGS1: null, heterozygous diploid, systematic mutation set, diploid bimater (BiM) assay, haploinsufficiency results in chromosome instability (CIN); scored >= 2 standard deviations above th PMID:23825022; null, classical genetics, 7-fold increase in the number of gross chromosomal rearrangements at G-quadruplex (G4) DNA structure PMID:32748509
- RSN1: null, heterozygous diploid, systematic mutation set, diploid bimater (BiM) assay, haploinsufficiency results in chromosome instability (CIN); scored >= 2 standard deviations above th PMID:23825022; null, classical genetics, increase in chromosome instability (CIN) relative to wt using a single-cell quantitative chromosome  PMID:36350688
- YOR381W-A: overexpression, systematic mutation set, a-like faker (ALF) assay, dosage chromosome instability (dCIN) involving chromosome loss, rearrangement and/or gene conversion PMID:27551064; overexpression, systematic mutation set, chromosome transmission fidelity (CTF) assay, dosage chromosome instability (dCIN) involving chromosome loss PMID:27551064
- RAD9: null, classical genetics, >2-fold increase in chromosome instability; increased frequency of class I, telomere-proximal recomb PMID:32287268
- ECL1: overexpression, systematic mutation set, a-like faker (ALF) assay, dosage chromosome instability (dCIN) involving chromosome loss, rearrangement and/or gene conversion PMID:27551064
- AIM7: null, heterozygous diploid, systematic mutation set, diploid bimater (BiM) assay, haploinsufficiency results in chromosome instability (CIN); scored >= 2 standard deviations above th PMID:23825022
- NUP100: overexpression, systematic mutation set, a-like faker (ALF) assay, dosage chromosome instability (dCIN) involving chromosome loss, rearrangement and/or gene conversion PMID:27551064; overexpression, systematic mutation set, chromosome transmission fidelity (CTF) assay, dosage chromosome instability (dCIN) involving chromosome loss PMID:27551064
- CLB6: overexpression, classical genetics, >1.5 fold increase in mini-chromosome loss relative to wt, using a single-cell quantitative chromoso PMID:25823586; overexpression, systematic mutation set, chromosome transmission fidelity (CTF) assay, dosage chromosome instability (dCIN) involving chromosome loss PMID:27551064
- STU2: null, heterozygous diploid, >2-fold increase in the rate of chromosome loss, indicative of chromosome instability (CIN) PMID:18245329; overexpression, systematic mutation set, a-like faker (ALF) assay, dosage chromosome instability (dCIN) involving chromosome loss, rearrangement and/or gene conversion PMID:27551064; overexpression, systematic mutation set, chromosome transmission fidelity (CTF) assay, dosage chromosome instability (dCIN) involving chromosome loss PMID:27551064; 2 more
- FEN2: null, heterozygous diploid, systematic mutation set, diploid bimater (BiM) assay, haploinsufficiency results in chromosome instability (CIN); scored >= 2 standard deviations above th PMID:23825022
- ACH1: overexpression, heterozygous diploid, systematic mutation set, mean frequency of loss of heterozygosity (LOH) at the CAN1 locus increased at least 2-fold; frequent PMID:30244280
- SRS2: overexpression, systematic mutation set, chromosome transmission fidelity (CTF) assay, dosage chromosome instability (dCIN) involving chromosome loss PMID:27551064; null, classical genetics, increase in chromosome instability (CIN) relative to wt using a single-cell quantitative chromosome  PMID:36350688
- HSL7: null, heterozygous diploid, systematic mutation set, diploid bimater (BiM) assay, haploinsufficiency results in chromosome instability (CIN); scored >= 2 standard deviations above th PMID:23825022
- CIN4: null, classical genetics, reduced temperature (11°C), increased frequency of chromosome loss in strain disomic for chromosome III; indicative of chromosom PMID:2403635; null, heterozygous diploid, systematic mutation set, diploid bimater (BiM) assay, haploinsufficiency results in chromosome instability (CIN); scored >= 2 standard deviations above th PMID:23825022; null, heterozygous diploid, systematic mutation set, >1.5 fold increase in mini-chromosome loss relative to wt, using a single-cell quantitative chromoso PMID:25823586
- YHR033W: null, heterozygous diploid, systematic mutation set, diploid bimater (BiM) assay, haploinsufficiency results in chromosome instability (CIN); scored >= 2 standard deviations above th PMID:23825022
- SSE2: null, heterozygous diploid, systematic mutation set, diploid bimater (BiM) assay, haploinsufficiency results in chromosome instability (CIN); scored >= 2 standard deviations above th PMID:23825022
- SSD1: null, classical genetics PMID:8200529
- CDC9: null, heterozygous diploid, >2-fold increase in the rate of chromosome loss, indicative of chromosome instability (CIN) PMID:18245329
- NSE3: null, heterozygous diploid, systematic mutation set, diploid bimater (BiM) assay, haploinsufficiency results in chromosome instability (CIN); scored >= 2 standard deviations above th PMID:23825022
- MAD3: overexpression, classical genetics, >1.5 fold increase in mini-chromosome loss relative to wt, using a single-cell quantitative chromoso PMID:25823586; overexpression, systematic mutation set, a-like faker (ALF) assay, dosage chromosome instability (dCIN) involving chromosome loss, rearrangement and/or gene conversion PMID:27551064; overexpression, systematic mutation set, chromosome transmission fidelity (CTF) assay, dosage chromosome instability (dCIN) involving chromosome loss PMID:27551064
- CTI6: null, heterozygous diploid, systematic mutation set, diploid bimater (BiM) assay, haploinsufficiency results in chromosome instability (CIN); scored >= 2 standard deviations above th PMID:23825022
- JLP1: null, heterozygous diploid, systematic mutation set, diploid bimater (BiM) assay, haploinsufficiency results in chromosome instability (CIN); scored >= 2 standard deviations above th PMID:23825022
- SOK1 (Sok1p): overexpression, classical genetics, >1.5 fold increase in mini-chromosome loss relative to wt, using a single-cell quantitative chromoso PMID:25823586
- YPR147C: null, heterozygous diploid, systematic mutation set, >1.5 fold increase in mini-chromosome loss relative to wt, using a single-cell quantitative chromoso PMID:25823586
- SNO3: overexpression, heterozygous diploid, systematic mutation set, mean frequency of loss of heterozygosity (LOH) at the CAN1 locus increased at least 2-fold; frequent PMID:30244280
- DBF2: null, heterozygous diploid, systematic mutation set, >1.5 fold increase in mini-chromosome loss relative to wt, using a single-cell quantitative chromoso PMID:25823586
- FIG2: null, heterozygous diploid, systematic mutation set, diploid bimater (BiM) assay, haploinsufficiency results in chromosome instability (CIN); scored >= 2 standard deviations above th PMID:23825022; null, heterozygous diploid, systematic mutation set, >1.5 fold increase in mini-chromosome loss relative to wt, using a single-cell quantitative chromoso PMID:25823586
- LHS1: null, heterozygous diploid, >2-fold increase in the rate of chromosome loss, indicative of chromosome instability (CIN) PMID:18245329; null, heterozygous diploid, systematic mutation set, >1.5 fold increase in mini-chromosome loss relative to wt, using a single-cell quantitative chromoso PMID:25823586
- ATG17: overexpression, systematic mutation set, a-like faker (ALF) assay, dosage chromosome instability (dCIN) involving chromosome loss, rearrangement and/or gene conversion PMID:27551064; null, classical genetics, increase in chromosome instability (CIN) relative to wt using a single-cell quantitative chromosome  PMID:36350688
- MET30: conditional, classical genetics, permissive temperature (25°C), decreased retention of a centromere-containing plasmid from 98.8% in wt to 72.7% after 10 generation PMID:32032354
- YMR230W-A: overexpression, systematic mutation set, a-like faker (ALF) assay, dosage chromosome instability (dCIN) involving chromosome loss, rearrangement and/or gene conversion PMID:27551064
